GO term: monosaccharide binding
Species: Arabidopsis thaliana
Database: Gene Ontology annotations
Description: Binding to a monosaccharide. Monosaccharides are the simplest carbohydrates; they are polyhydroxy aldehydes H[CH(OH)]nC(=O)H or polyhydroxy ketones H[CHOH]nC(=O)[CHOH]mH with three or more carbon atoms. They form the constitutional repeating units of oligo- and polysaccharides.
Identifier: GO:0048029
Parent terms: is a carbohydrate binding; is a small molecule binding
Child terms with annotated genes: galactose binding (2); D-glucose binding (7); L-ascorbic acid binding (20)
Aspect: molecular function
Evidence codes: IBA biological aspect of ancestor

Genes annotated directly (2):
- PGI1 (phosphoglucose isomerase 1): enables, IBA
- AT5G42740 (Sugar isomerase (SIS) family protein): enables, IBA

Further genes annotated to more specific terms (29):
AT1G22950, AT1G48740, P4H2, AT4G33910, AT4G35810, HKL1, AT1G48700, AT3G18210, COR15B, P4H5, AT1G20270, HXK2, HXK1, HKL3, ATHXK4, P4H13, AT3G28490, AT5G51880, AT1G47845, AT3G28480, AT1G68080, AT-P4H-1, AT4G35820, COR15A, AT5G18900,
AT4G25600, AT5G43660, HXK3, AT5G66060
